# synaptic vesicle recycling via endosome

Organism: Danio rerio
Source: Gene Ontology annotations
Aspect: biological process
Evidence codes: IBA biological aspect of ancestor

Synaptic vesicle recycling where vesicles endocytosed via clathrin-coated pits re-acidify and refill with neurotransmitters after passing through an endosomal intermediate.

Genes annotated directly (1):
- bloc1s6 (biogenesis of lysosomal organelles complex 1 subunit 6): involved in, IBA

Further genes annotated to more specific terms (2):
itsn1, itsn2a

Identifier: GO:0036466
Synonyms: recycling endosome localization within postsynapse
Parent terms: is a synaptic vesicle recycling; is a intracellular transport; part of synaptic vesicle endosomal processing
Child terms with annotated genes: clathrin-dependent synaptic vesicle endocytosis (2)
